Organism: Homo sapiens
Source: Enrichr library Rare Diseases GeneRIF Gene Lists
Set type: genes associated with a disease
Resource: https://www.ncbi.nlm.nih.gov/gene/about-generif

Genes (9):
- CACNA1F (calcium voltage-gated channel subunit alpha1 F)
- LAMB2 (laminin subunit beta 2)
- LRIT3 (leucine rich repeat, Ig-like and transmembrane domains 3)
- MBTPS2 (membrane bound transcription factor peptidase, site 2)
- NYX (nyctalopin)
- RNU4ATAC (RNA, U4atac small nuclear)
- RPE65 (retinoid isomerohydrolase RPE65)
- SON (SON DNA and RNA binding protein)
- TRPM1 (transient receptor potential cation channel subfamily M member 1)

Gene list: Hemeralopia congenital essential
